determination of heart left/right asymmetry
Macaca mulatta, Gene Ontology annotations

Determination of the asymmetric location of the heart with respect to the left and right halves of the organism.

Identifier: GO:0061371
Synonyms: determination of cardiac left/right asymmetry
Parent terms: is a determination of left/right symmetry; part of heart development
Child terms with annotated genes: heart looping (23)
Aspect: biological process
Evidence codes: IBA biological aspect of ancestor; IEA electronic annotation

Genes annotated directly (3):
- CER1 (cerberus 1, DAN family BMP antagonist): involved in, IBA
- MMP21 (matrix metallopeptidase 21): involved in, IEA
- MEGF8 (multiple EGF like domains 8): involved in, IEA

Further genes annotated to more specific terms (23):
GATA4 NOTCH1 ENG PKD2 DVL1 NPHP3 FOLR1 FOXH1 IHH CCDC39 ZIC3 VANGL2 DNAAF19 TBX20 MESP1 NOTCH2 SMO DVL2 TGFBR2 DLL1 DNAAF1 APLNR ASB2
